regulation of proteolysis
Danio rerio, Gene Ontology annotations

Any process that modulates the frequency, rate or extent of the hydrolysis of a peptide bond or bonds within a protein.

Identifier: GO:0030162
Synonyms: regulation of peptidolysis
Parent terms: is a regulation of protein metabolic process
Regulates: regulates proteolysis
Child terms with annotated genes: negative regulation of proteolysis (6); positive regulation of proteolysis (7); regulation of membrane protein ectodomain proteolysis (3); regulation of peptidase activity (10); regulation of protein processing (2)
Aspect: biological process
Evidence codes: IBA biological aspect of ancestor

Genes annotated directly: involved in, IBA (5):
nedd8, rhobtb3, spop, spopla, spoplb

Further genes annotated to more specific terms (17):
- esco2 (establishment of sister chromatid cohesion N-acetyltransferase 2)
- tnfrsf1b (tumor necrosis factor receptor superfamily, member 1B)
- adam8b (ADAM metallopeptidase domain 8b)
- pycard (PYD and CARD domain containing)
- bag6l (BCL2 associated athanogene 6, like)
- tp53 (tumor protein p53)
- chac1 (ChaC glutathione specific gamma-glutamylcyclotransferase 1)
- timp4.3 (TIMP metallopeptidase inhibitor 4, tandem duplicate 3)
- timp4.2 (TIMP metallopeptidase inhibitor 4, tandem duplicate 2)
- rad21a (RAD21 cohesin complex component a)
- psen1 (presenilin 1)
- hdr (hematopoietic death receptor)
- serpina10b (serpin peptidase inhibitor, clade A (alpha-1 antiproteinase, antitrypsin), member 10b)
- bcl2l16 (BCL2 like 16)
- serpine1 (serpin peptidase inhibitor, clade E (nexin, plasminogen activator inhibitor type 1), member 1)
- svbp (small vasohibin binding protein)
- hpn (hepsin)
